Disease: Hartnup disease
Species: Danio rerio
Database: Alliance of Genome Resources disease annotations
Description: An amino acid metabolic disorder that is caused by abnormalities of the renal tubules and is characterized especially by aminoaciduria involving only monocarboxylic monoamines, a dry red scaly rash, and episodic muscular incoordination due to the effects of the disease on the cerebellum.
Identifier: DOID:1060
Synonyms: aminoaciduria, Hartnup type; deficiency of tryptophan oxygenase; Hartnup disorder; HND; neutral 1 amino acid transport defect; neutral amino acids transport disorder
Parent terms: is a Renal Aminoacidurias; is a Metabolic Brain Diseases, Inborn; is a Amino Acid Transport Disorders, Inborn; is a amino acid metabolic disorder
Evidence codes: IEA electronic annotation

Associated genes (3):
- slc6a19b (solute carrier family 6 member 19b): implicated via orthology, IEA based on SLC6A19 (Hsa), Slc6a19 (Mmu)
- slc6a19a.1 (solute carrier family 6 member 19a, tandem duplicate 1): implicated via orthology, IEA based on SLC6A19 (Hsa), Slc6a19 (Mmu)
- slc6a19a.2 (solute carrier family 6 member 19a, tandem duplicate 2): implicated via orthology, IEA based on SLC6A19 (Hsa), Slc6a19 (Mmu)
